# multiple mitochondrial dysfunctions syndrome 4

Organism: Xenopus laevis
Source: Alliance of Genome Resources disease annotations
Evidence codes: IEA electronic annotation

A multiple mitochondrial dysfunctions syndrome that is characterized by normal development for the first months of life, followed by progressive loss of motor and social skills with hypotonia, spasticity, and nystagmus, resulting in death in early childhood, and has material basis in autosomal recessive inheritance of homozygous or compound heterozygous mutation in the iron-sulfur cluster assembly 2 gene on chromosome 14q24.

Associated genes (1):
- isca2.L (iron-sulfur cluster assembly 2 L homeolog): implicated via orthology, IEA based on ISCA2 (Hsa)

Identifier: DOID:0080136
Synonyms: ISCA2-related condition; MMDS4
Parent terms: is a autosomal recessive disease; is a multiple mitochondrial dysfunctions syndrome
